Organism: Homo sapiens
Source: Enrichr library ARCHS4 TFs Coexp
Set type: genes whose expression correlates most with the named gene across public RNA-seq samples
Resource: http://amp.pharm.mssm.edu/archs4

Genes (299):
ABCB9, AC003006.7, AC016712.1, AC025335.1, AC110926.4, AC111200.2, ACBD7, ACTG1P9, ACTR6, ADGRD2, AL353898.1, AL354828.2, AL365202.1, AMD1P4, ANGPT2, ANKRD46, AP005901.1, AP006285.1, AP006285.2, AP3B2, AP4S1, APC, ASB18, ATAT1, ATP6AP1L,
ATXN10, BAZ2B, BCHE, BNIP3P28, BRD7P4, BTF3L4, C17orf75, C18orf32, C1orf146, C2orf81, C2orf92, C4orf36, CCDC142, CCDC90B, CCNB3P1, CD200, CEACAM22P, CFAP97D1, CRYBB2P1, CSMD3, CSRNP3, CTB-134H23.3, CTC-281F24.3, CTC-432M15.3, CTD-2026D20.3,
CTD-2521M24.4, CTD-2542C24.2, CTD-2554C21.2, CTD-3105H18.14, CXADR, DDX50P1, DET1, DHODH, DOCK8-AS1, DPYSL5, EIF1B, EIF3EP1, ENO1P1, FAM177A1, FAM221A, FBXO21, FBXO27, FBXO36, FBXO48, FER1L5, FKBP7, FNBP1L, FZD3, GABPB2, GABRA2,
GDAP1, GJA9, GMEB1, GNAI3, GNG2, GOLGA2P2Y, GRM6, GSTA4, GTF2IP7, GUSBP4, GUSBP5, GVQW1, GYG2P1, HCAR1, HDAC2, HECTD2, HMGB1P39, HMGB1P8, HSBP1, HSDL1, HYPK, IZUMO2, KB-1980E6.2, KCNG4, KCTD19,
KIF3A, KLHL9, LAMTOR5, LDHBP1, LETM2, LINC02210, LRP2BP, LRRC37A5P, MAP2, MAP3K13, MARCHF5, MARCHF6, METTL2B, METTL6, MGAT4C, MLLT11, MPPED2, MRPS17P1, MTRNR2L12, NAP1L3, NICN1, NKAIN3, NMNAT1, NOL9, NPAP1,
NPFFR1, NR1I3, NRCAM, NREP, NUGGC, NYAP2, OPRM1, OR7D2, ORC4, OTUD6A, PCDHA4, PCDHA9, PCDHB13, PCDHB17P, PCDHB2, PCDHB9, PCDHGA8, PCDHGB4, PDE4C, PFN2, PGBD4, PIP5KL1, PKD1L2, PMS1, PNLIPP1,
PNPLA3, POLN, PPIAP20, PPIP5K2, PPP5D1P, PRH1-PRR4, PRR19, PSMD10P1, PSMD10P2, PSPHP1, PTGES3L, PUS10, RAB3IP, RCN2, RIMKLB, RND3, RP1-217P22.2, RP1-27O5.3, RP11-114G11.3, RP11-15G8.1, RP11-17M15.2, RP11-217O12.1, RP11-252O18.3, RP11-270M14.1, RP11-2I17.1,
RP11-307A17.2, RP11-333E13.4, RP11-447H19.1, RP11-460E7.8, RP11-460N11.2, RP11-480I12.9, RP11-515E23.1, RP11-551L14.4, RP11-566K19.12, RP11-586D19.1, RP11-58E21.1, RP11-77H9.1, RP11-804M7.1, RP11-820K3.3, RP3-449O17.1, RP5-1000K24.2, RP5-1063M23.3, RPL21P122, RPL21P54, RPL29P25, SCGB2B2, SCOC, SCRG1, SDCBPP2, SDHAF4,
SERF1A, SHMT1P1, SKP1, SLC1A6, SLC30A2, SLC35E2A, SLC9A6, SNTG1, SNX29P2, SOX11, SOX4, SPC25, SPRYD4, SRP9, SSBP2, ST8SIA2, STAU2, STMN1, STOML1, STXBP4, TBXA2R, TERF2IP, THAP6, TLCD2, TLCD5,
TMEM116, TMEM213, TMEM68, TMEM78, TRIM73, TSLIG3C, TUBA1A, UBE4A, VENTXP4, WDR17, WDR45BP1, WNT9B, WSB1, XKR9, XPNPEP3, YWHAQ, YWHAQP5, ZBTB26, ZBTB8B, ZDHHC13, ZDHHC21, ZFP37, ZKSCAN1, ZKSCAN3, ZMYM5,
ZNF141, ZNF155, ZNF224, ZNF226, ZNF235, ZNF253, ZNF254, ZNF260, ZNF283, ZNF286B, ZNF321P, ZNF333, ZNF355P, ZNF382, ZNF397, ZNF426, ZNF43, ZNF430, ZNF454, ZNF506, ZNF529, ZNF559-ZNF177, ZNF567, ZNF568, ZNF570,
ZNF583, ZNF585A, ZNF599, ZNF605, ZNF606, ZNF665, ZNF674, ZNF677, ZNF70, ZNF702P, ZNF708, ZNF713, ZNF714, ZNF716, ZNF737, ZNF773, ZNF791, ZNF793, ZNF8, ZNF829, ZNF850, ZNF891, ZNF91, ZNF99

Set: ZNF221 human tf ARCHS4 coexpression
